Organism: Homo sapiens
Source: Harmonizome dataset DrugBank Drug Targets
Set type: drug
Association: protein-drug associations by manual literature curation
Measurement: association by literature curation

Genes (25):
ABCB1, ABCG2, ALB, AR, CYP11A1, CYP19A1, CYP1A1, CYP1B1, CYP2A13, CYP2B6, CYP2C19, CYP2C8, CYP2C9, CYP3A43, CYP3A5, CYP3A7, MAOA, SHBG, SLC10A1, SLC22A1, SLC22A3, SLC22A4, SLC22A7, SLC22A8, SLCO1A2

Set: Testosterone
An androstanoid having 17beta-hydroxy and 3-oxo groups, together with unsaturation at C-4-C-5.. (Chemical Entities of Biological Interest Ontology, CHEBI_17347)
Link: http://www.drugbank.ca/drugs/DB00624
